body posture amplitude variant
Caenorhabditis elegans, WormBase phenotype annotations

Animals exhibit variations in body posture with regard to the extent of displacement measured from the mean position to an extreme position compared to control animals.

Identifier: WBPhenotype:0002291
Parent terms: is a body posture variant
Child terms with annotated genes: body posture amplitude decreased (132); body posture amplitude increased (79)

Genes whose perturbation gives this phenotype (60):
- egl-15 (Myoblast growth factor receptor egl-15;receptor protein-tyrosine kinase): (allele) WBPaper00043908
- unc-31 (Calcium-dependent secretion activator): (allele) WBPaper00043908
- unc-127: (allele) WBPaper00043908
- T19C4.17 (ncRNA): (allele) WBPaper00043908
- unc-34 (VASP tetramerization domain-containing protein;VASP_tetra domain-containing protein;WH1 domain-containing protein): (allele) WBPaper00043908
- unc-118: (allele) WBPaper00043908
- npr-4 (G-protein coupled receptors family 1 profile domain-containing protein): (allele) WBPaper00043908
- egas-2 (EGF-like domain-containing protein): (allele) WBPaper00043908
- snf-9 (Sodium-dependent nutrient amino acid transporter 1): (allele) WBPaper00043908
- npr-3 (Neuropeptide receptor 3): (allele) WBPaper00043908
- C25D7.19: (allele) WBPaper00043908
- mec-10 (Degenerin mec-10): (allele) WBPaper00043908
- egl-33: (allele) WBPaper00043908
- unc-16 (JNK-interacting protein): (allele) WBPaper00043908
- acr-10 (AcetylCholine Receptor): (allele) WBPaper00043908
- ser-1 (G-protein coupled receptors family 1 profile domain-containing protein): (allele) WBPaper00043908
- trp-2 (Transient receptor ion channel domain-containing protein): (allele) WBPaper00043908
- nhr-95 (Nuclear Hormone Receptor family): (allele) WBPaper00043908
- ser-4 (G-protein coupled receptors family 1 profile domain-containing protein): (allele) WBPaper00043908
- T19C4.19 (ncRNA): (allele) WBPaper00043908
- lov-1 (Location of vulva defective 1): (allele) WBPaper00043908
- ins-27 (INSulin related): (allele) WBPaper00043908
- unc-32 (V-type proton ATPase 116 kDa subunit a 1): (allele) WBPaper00043908
- acd-5 (DEgenerin Like): (allele) WBPaper00043908
- T19C4.5 (GLOBIN domain-containing protein): (allele) WBPaper00043908
- dop-3 (Dopamine receptor 3): (allele) WBPaper00043908
- gpa-4 (Guanine nucleotide-binding protein alpha-4 subunit): (allele) WBPaper00043908
- gpa-6 (Guanine nucleotide-binding protein alpha-6 subunit): (allele) WBPaper00043908
- gpa-11 (Guanine nucleotide-binding protein alpha-11 subunit): (allele) WBPaper00043908
- unc-76 (MitMem_reg domain-containing protein;UNC-76): (allele) WBPaper00043908
- unc-14 (RUN domain-containing protein): (allele) WBPaper00043908
- Y39B6A.87: (allele) WBPaper00043908
- snf-4 (pseudo): (allele) WBPaper00043908
- T19C4.t1 (tRNA-Leu): (allele) WBPaper00043908
- unc-44 (AO66 ankyrin;Ankyrin-2;Trans-sialidase;UNC-44;ZU5 domain-containing protein): (allele) WBPaper00043908
- flp-13 (SPSAVPLIRF-amide): (allele) WBPaper00043908
- unc-8 (Degenerin unc-8): (allele) WBPaper00043908
- egl-36 (Potassium voltage-gated channel protein egl-36): (allele) WBPaper00043908
- gpa-12 (Guanine nucleotide-binding protein alpha-12 subunit): (allele) WBPaper00043908
- flp-21 (GLGPRPLRF-amide): (allele) WBPaper00043908
- acr-6 (AcetylCholine Receptor): (allele) WBPaper00043908
- acr-21 (AcetylCholine Receptor): (allele) WBPaper00043908
- egas-3 (EGF-like domain-containing protein): (allele) WBPaper00043908
- npr-5 (G-protein coupled receptors family 1 profile domain-containing protein): (allele) WBPaper00043908
- ocr-4 (Ion transport domain-containing protein): (allele) WBPaper00043908
- gpa-10 (Guanine nucleotide-binding protein alpha-10 subunit): (allele) WBPaper00043908
- npr-11 (Putative neuropeptide Y receptor 11): (allele) WBPaper00043908
- unc-29 (Acetylcholine receptor subunit beta-type unc-29): (allele) WBPaper00043908
- daf-5 (Ski protein homolog): (allele) WBPaper00043908
- ins-28 (INSulin related): (allele) WBPaper00043908
- T19C4.12 (ncRNA): (allele) WBPaper00043908
- snf-5 (Sodium-dependent transporter snf-5): (allele) WBPaper00043908
- unc-105 (Degenerin-like protein unc-105): (allele) WBPaper00043908
- flp-16 (GQTFVRF-amide): (allele) WBPaper00043908
- C01G10.20: (allele) WBPaper00043908
- unc-1 (Band 7 domain-containing protein;Protein unc-1): (allele) WBPaper00043908
- npr-13 (G-protein coupled receptors family 1 profile domain-containing protein;G_PROTEIN_RECEP_F1_2 domain-containing protein): (allele) WBPaper00043908
- gpa-1 (Guanine nucleotide-binding protein alpha-1 subunit): (allele) WBPaper00043908
- 21ur-11728 (ncRNA): (allele) WBPaper00043908
- acr-3 (Acetylcholine receptor subunit beta-type acr-3): (allele) WBPaper00043908

Further genes annotated to more specific terms (203):
unc-55 gpa-14 trpa-1 sma-3 unc-40 syg-2 gpa-15 unc-30 tph-1 gpa-7 dpy-20 trp-4 21ur-4260 unc-68 rab-3 flp-11 unc-79 flp-9 nlp-15 C15C8.8 gly-2 ins-25 unc-115 egl-27 eat-16
gld-1 sma-2 ins-15 flp-17 21ur-14233 nca-2 egl-28 osm-9 egl-20 acr-19 ins-3 egl-23 mod-1 gpb-2 unc-3 gpa-13 npr-9 nlp-12 C38D9.2 egl-13 W07E11.1 bas-1 unc-63 sup-9 ser-2
flp-19 daf-7 odr-3 ins-31 unc-75 gpa-2 unc-7 apb-1 snf-6 nlp-18 npr-12 C02D4.9 asp-9 unc-37 syg-1 C15C8.6 unc-9 npr-8 egl-12 egl-40 egl-4 ZK1290.18 ets-10 ins-22 pmk-1
vab-7 octr-1 lon-2 egl-6 npr-1 delm-2 unc-77 F53F10.9 egl-30 acr-18 nlp-8 egl-11 dnc-1 trpa-2 unc-101 flp-10 egl-7 flp-7 nlp-2 scc-2 unc-18 unc-10 21ur-4646 unc-26 egl-31
egl-47 unc-86 gar-2 flr-1 unc-104 asic-2 acd-2 nlp-20 acc-4 ins-2 lin-39 daf-3 unc-4 egl-1 21ur-5158 gpa-16 unc-42 unc-108 egl-8 nlp-1 egl-14 gpa-8 C27H5.10 acr-2 M01A10.7
flp-28 jnk-1 flp-25 pkc-1 C27H5.9 nlp-14 dat-1 ins-16 pdl-1 dop-4 T10A3.2 unc-80 flp-6 flp-20 egl-18 acr-23 mod-5 tyra-2 egl-2 sem-4 tyra-3 egl-46 21ur-14100 npr-20 21ur-8078
gpa-5 gpa-17 egl-32 unc-89 T10A3.5 trp-1 egl-10 delm-1 nlp-17 lev-8 flp-1 unc-103 tom-1 basl-1 unc-98 egl-42 unc-122 egl-5 acr-9 del-9 nlp-3 goa-1 ocrl-1 egl-17 unc-69
21ur-7268 acr-14 unc-60 21ur-2262 cat-2 K11G12.9 21ur-13027 T14B1.1 ins-18 unc-116 egl-44 npr-10 egl-21 tdc-1 egl-50 lev-1 T01B6.1 tbh-1 dop-2 gpa-9 snf-8 egl-19 unc-38 F55A8.7 unc-2
egl-9 flp-3 del-1
